# positive regulation of cellular metabolic process

Organism: Homo sapiens
Source: miEAA, miRPathDB GO Biological process mature

microRNAs (211):
hsa-let-7a-2-3p, hsa-let-7a-3p, hsa-let-7a-5p, hsa-let-7b-5p, hsa-let-7c-3p, hsa-let-7c-5p, hsa-let-7f-2-3p, hsa-let-7g-3p, hsa-miR-100-5p, hsa-miR-101-3p, hsa-miR-101-5p, hsa-miR-103a-3p, hsa-miR-106a-5p, hsa-miR-106b-3p, hsa-miR-106b-5p, hsa-miR-107, hsa-miR-10a-3p, hsa-miR-10a-5p, hsa-miR-1179, hsa-miR-1181, hsa-miR-1185-1-3p, hsa-miR-1185-2-3p, hsa-miR-1233-5p, hsa-miR-124-3p, hsa-miR-1246,
hsa-miR-1255a, hsa-miR-1255b-5p, hsa-miR-125a-5p, hsa-miR-125b-5p, hsa-miR-126-3p, hsa-miR-1277-5p, hsa-miR-128-1-5p, hsa-miR-128-3p, hsa-miR-1296-5p, hsa-miR-130a-3p, hsa-miR-130b-3p, hsa-miR-133a-3p, hsa-miR-133b, hsa-miR-134-5p, hsa-miR-1343-5p, hsa-miR-135a-5p, hsa-miR-138-5p, hsa-miR-139-5p, hsa-miR-140-5p, hsa-miR-141-3p, hsa-miR-142-3p, hsa-miR-143-3p, hsa-miR-144-3p, hsa-miR-145-5p, hsa-miR-146a-5p,
hsa-miR-148a-3p, hsa-miR-149-5p, hsa-miR-152-3p, hsa-miR-153-3p, hsa-miR-155-5p, hsa-miR-15a-5p, hsa-miR-15b-5p, hsa-miR-16-1-3p, hsa-miR-16-5p, hsa-miR-17-3p, hsa-miR-17-5p, hsa-miR-181a-5p, hsa-miR-181b-5p, hsa-miR-182-5p, hsa-miR-183-5p, hsa-miR-184, hsa-miR-185-5p, hsa-miR-186-5p, hsa-miR-187-3p, hsa-miR-18a-5p, hsa-miR-1908-3p, hsa-miR-190a-3p, hsa-miR-192-5p, hsa-miR-193b-3p, hsa-miR-195-5p,
hsa-miR-196b-5p, hsa-miR-198, hsa-miR-199a-3p, hsa-miR-199a-5p, hsa-miR-19a-3p, hsa-miR-19b-3p, hsa-miR-200a-3p, hsa-miR-200a-5p, hsa-miR-200b-3p, hsa-miR-200c-3p, hsa-miR-203a-3p, hsa-miR-204-5p, hsa-miR-205-5p, hsa-miR-206, hsa-miR-20a-5p, hsa-miR-20b-5p, hsa-miR-21-5p, hsa-miR-210-3p, hsa-miR-212-3p, hsa-miR-214-3p, hsa-miR-215-5p, hsa-miR-218-5p, hsa-miR-22-3p, hsa-miR-221-3p, hsa-miR-223-3p,
hsa-miR-224-5p, hsa-miR-2277-5p, hsa-miR-24-3p, hsa-miR-25-3p, hsa-miR-26a-5p, hsa-miR-27a-3p, hsa-miR-27b-3p, hsa-miR-29a-3p, hsa-miR-29b-3p, hsa-miR-29c-3p, hsa-miR-300, hsa-miR-302a-5p, hsa-miR-30a-3p, hsa-miR-30a-5p, hsa-miR-30b-5p, hsa-miR-30c-5p, hsa-miR-30d-5p, hsa-miR-31-5p, hsa-miR-3150a-3p, hsa-miR-3153, hsa-miR-3175, hsa-miR-3177-3p, hsa-miR-320c, hsa-miR-323a-3p, hsa-miR-324-3p,
hsa-miR-324-5p, hsa-miR-326, hsa-miR-329-5p, hsa-miR-331-3p, hsa-miR-337-5p, hsa-miR-33a-5p, hsa-miR-34a-3p, hsa-miR-34a-5p, hsa-miR-34b-5p, hsa-miR-34c-5p, hsa-miR-3609, hsa-miR-365a-3p, hsa-miR-3692-3p, hsa-miR-376c-3p, hsa-miR-377-3p, hsa-miR-378a-3p, hsa-miR-378b, hsa-miR-381-3p, hsa-miR-410-3p, hsa-miR-422a, hsa-miR-423-5p, hsa-miR-424-5p, hsa-miR-425-3p, hsa-miR-4278, hsa-miR-429,
hsa-miR-4464, hsa-miR-4467, hsa-miR-451a, hsa-miR-452-5p, hsa-miR-4720-3p, hsa-miR-4723-5p, hsa-miR-4761-3p, hsa-miR-4789-3p, hsa-miR-4799-5p, hsa-miR-4804-3p, hsa-miR-486-3p, hsa-miR-488-5p, hsa-miR-490-5p, hsa-miR-491-5p, hsa-miR-494-3p, hsa-miR-495-3p, hsa-miR-497-5p, hsa-miR-5011-5p, hsa-miR-503-5p, hsa-miR-505-3p, hsa-miR-518c-3p, hsa-miR-519a-3p, hsa-miR-519c-3p, hsa-miR-524-5p, hsa-miR-541-5p,
hsa-miR-543, hsa-miR-548ac, hsa-miR-548ah-5p, hsa-miR-574-3p, hsa-miR-604, hsa-miR-6076, hsa-miR-615-3p, hsa-miR-625-5p, hsa-miR-646, hsa-miR-656-3p, hsa-miR-6733-5p, hsa-miR-6739-5p, hsa-miR-675-5p, hsa-miR-6763-5p, hsa-miR-6789-5p, hsa-miR-6797-3p, hsa-miR-6820-5p, hsa-miR-6835-3p, hsa-miR-6838-5p, hsa-miR-6872-5p, hsa-miR-708-5p, hsa-miR-744-5p, hsa-miR-762, hsa-miR-8485, hsa-miR-892b,
hsa-miR-9-3p, hsa-miR-9-5p, hsa-miR-92a-1-5p, hsa-miR-92a-2-5p, hsa-miR-92a-3p, hsa-miR-93-5p, hsa-miR-939-5p, hsa-miR-96-5p, hsa-miR-98-3p, hsa-miR-98-5p, hsa-miR-99a-5p
